# cerebellar ataxia type 41

Organism: Rattus norvegicus
Source: Alliance of Genome Resources disease annotations
Evidence codes: IEA electronic annotation

An autosomal dominant cerebellar ataxia that has material basis in heterozygous mutation in the TRPC3 gene on chromosome 4q27.

Associated genes (1):
- Trpc3 (transient receptor potential cation channel, subfamily C, member 3): implicated via orthology, IEA based on TRPC3 (Hsa)

Identifier: DOID:0111744
Synonyms: SCA41; spinocerebellar ataxia 41; SPINOCEREBELLAR ATAXIA TYPE 41; TRPC3-RELATED CONDITION
Parent terms: is a autosomal dominant cerebellar ataxia
